GO term: positive regulation of adenylate cyclase-activating G protein-coupled receptor signaling pathway
Species: Dictyostelium discoideum
Database: Gene Ontology annotations
Description: Any process that activates or increases the frequency, rate or extent of an adenylate cyclase-activating G protein-coupled receptor signaling pathway.
Identifier: GO:0106071
Synonyms: positive regulation of adenylate cyclase-activating G-protein coupled receptor signaling pathway
Parent terms: is a positive regulation of G protein-coupled receptor signaling pathway; is a regulation of adenylate cyclase-activating G protein-coupled receptor signaling pathway
Regulates: positively regulates adenylate cyclase-activating G protein-coupled receptor signaling pathway
Aspect: biological process
Evidence codes: IMP mutant phenotype

Genes annotated directly (1):
- ctnA (component of the counting factor complex): acts upstream of or within, IMP PMID:11371560
